# mucosa (part 2 of 2)

Organism: Homo sapiens
Source: Harmonizome dataset TISSUES Text-mining Tissue Protein Expression Evidence Scores
Set type: tissue
Association: protein-tissue associations from automated text-mining of biomedical literature
Measurement: association by text-mining

A membrane lining all body passages that communicate with the air, such as the respiratory and alimentary tracts, and having cells and associated glands that secrete mucus. (BRENDA Tissue and Enzyme Source Ontology, BTO_0000886)

Genes, continued:
H2AC14, H2AC7, PLAA, SLC2A14, H2AC12, STAT2, H2AJ, CNOT2, AXL, TKTL1, HOXC13, SERPINB3, TERF2, DHFR, GPANK1, ALOX15, S100B, PDC, GALE, MACROH2A2, MTAP, UGP2, CSN3, STK36, MMP15,
NDUFA9, RASA4, PTK7, H2AC17, PPIE, H2AB1, H2AB2, H2AZ2, PPEF1, DACH1, OAS1, WNT10A, TAS2R10, ADAM33, H2AC11, NIPSNAP3B, RPL19, ANGPTL4, PDE1C, ESCO2, SEMA4B, HTRA4, TUBB4B, AHSA1, LCE1C,
SNX7, RBMX, HOXD11, RPRD1B, RTP1, RAPGEF4, GPR101, HIP1R, CST1, UNC13B, EBF4, PPIC, OR6Y1, PCSK1, UMODL1, BEX2, MOSPD3, BEX1, GRK3, MIR186, DSCAML1, RTP2, UBQLN3, GAL3ST4, PRB2,
SERPINB4, OR1D2, OR3A1, DHRS3, HES6, ATP5MC2, HMX2, EBF3, INSM1, HSPA9, PLA2G2E, CST2, GALNT6, CHST6, DRAXIN, LMAN1L, IGSF8, DNAI2, CEP290, ATP5PD, KRT76, OR2W3, EPM2AIP1, NXNL2, ADAM21,
PLCXD3, FZD10, BBS4, STRA6, NOP56, MIR96, OPRPN, TTPA, PLCB3, NCALD, SUCLG2, SPMIP6, EPHA5, HOXC10, EMX1, EBF2, OAS2, GAL3ST2, OR4N4, YIPF6, ODAD4, TAAR1, NMNAT2, HOXC11, RAP1GAP2,
SLC24A3, AKT3, HERC5, SCGB1D4, KLF11, B3GNT1, ATF5, CSDC2, AKTIP, KIRREL3, EFNA3, GUCY1B2, GUCY1A2, MAP1B, PLA2G15, CDC42SE2, ATP6V1A, ENDOU, GNA12, PIRT, NPBWR1, SCGB1D1, FEZF2, SLC24A1, GUCY2F,
H2BC21, THEM5, C6orf15, AGTR2, CCT6A, BHLHE41, KLF7, SPRR2A, RPL12, OR2H1, CRIPT, CHMP1A, ZNF521, SLC25A29, EML5, NPW, MAPK8IP2, MACROD1, COPZ2, DSCAM, REEP1, SLC2A12, AGR3, CNGA1, TAAR5,
CFAP57, TBCC, SQOR, FGGY, DDX3X, ERMN, SIK1, ESYT2, NSF, OTUB1, FKBP15, SLC4A9, RAB6A, SNAP23, NSUN3, NSUN4, EEF1AKMT2, VN1R1, GRM1, DCK, NSUN6, DEPP1, SERPINA10, PPP2R2C, COTL1,
ZMYND10, G0S2, MIR98, AKAP1, NXNL1, KCNT2, DFFA, NPY1R, PLA2G4B, JMJD7-PLA2G4B, SPOCK1, ADAM20, AMOTL2, HOXB2, SFTPB, DRC2, BMP8A, NEFM, ST3GAL2, GCC1, TMT1B, IL9R, ERG, HCST, SCGB3A2,
HOXA5, NSUN7, SLC9A8, CHD7, SAMD8, ZG16, RPL35, FOXL1, NNT, CSPG4, RCAN1, IFT140, PDE1A, CLIC5, IFT52, RPS6KA1, KRT35, GAL3ST3, NFKBIZ, RPS6KC1, UGT2B17, PCDH20, ABI3BP, APLP1, NKX6-3,
CRMP1, RPL22, MXD4, HSPA1L, CENPF, SPRY4, DNAH5, RGS3, SEC11A, ATP5MC3, CLEC3B, ABLIM1, GGCT, LMLN, PROKR2, CBX4, OR51E2, HOXD10, KIF27, KRT32, EPB41L5, TTC8, UBXN1, OXA1L, TP53AIP1,
TAPBP, FN3K, IK, BCKDHB, SMAD1, DZIP1L, PLXDC2, PRTG, ARRB2, XPNPEP1, WWTR1, SCN9A, PEX3, PBX3, AQP9, IPO4, STMN2, POLG2, BAD, SLC30A5, CLDN6, TRIM2, AMER3, KLF12, CLDN14,
THOP1, TSHZ1, PCDH10, LGALS13, EMD, CHIT1, RUNX1T1, JPH4, MPEG1, PIK3R4, MYO7A, ETFB, SAE1, QTRT1, SLC2A8, PDIA4, TAAR6, FOXP4, NSD2, SYT3, PBX2, AKR1E2, SLC12A7, ERCC2, SRI,
SLC39A11, TAX1BP1, TMF1, TRIM47, SLC9A4, SLC12A6, GIN1, GNPDA1, ZNF396, RAB11FIP3, NPR2, CYP2R1, LFNG, GJD2, PLCD3, DZIP1, IVNS1ABP, SIAH2, BPIFB2, PAX4, PRTFDC1, PYM1, PACS1, NEUROG2, DDX21,
ZSCAN26, LCMT2, CDH15, POFUT4, GGT6, SCTR, GAB1, PRSS50, CDC42SE1, GUCY1A1, TMEM259, KIF7, RETSAT, SAMD4B, ATP6V1E1, RIPPLY3, KCNK1, MYCBP2, UNC13C, BCAM, GGT5, LILRB1, RASGRP4, GGT7, SSR4,
NAALAD2, COLQ, DPYSL5, GPRC6A, RAB2A, NID2, HLA-DPB1, CRISPLD2, RBM43, CAPZA1, B9D2, SARM1, HOXA13, ADCY8, PRPS2, GPR27, LOC102724852, CBX3, TARBP1, STMN4, SLURP1, SUCLG1, MIP, CHST5, RESP18,
RBPJ, NRCAM, FBRS, H2BC11, SLITRK4, VAMP8, ANTXR2, OTOG, COL16A1, MEIS2, MEMO1, PRKCG, KRTDAP, IKZF3, CA5B, LRIG1, CDH10, DYNC2LI1, CNTF, EPN3, ZNF347, SYT5, TMEM115, RAB11FIP2, PLPP1,
SSX2, VNN2, OR2AG1, OTX2, CSTL1, KRT33B, ADAMTS3, SNED1, DENND1B, TNFAIP2, CDK8, ASNS, SEC16A, VAMP3, KLF15, CYP2S1, SLC22A8, DDX53, DNAAF11, ERF, EPB41L4B, DMKN, RMDN3, SSR3, DUSP6,
ZKSCAN1, DRD4, ITIH4, GLO1, PARD6B, SUSD2, CLIC3, DUSP2, KCNJ15, AKAP13, ACAT1, SLC22A9, RPGR, THTPA, RPA4, HLA-F, HCG4P11, HDAC3, SLC51B, MYBL1, CDC37L1, PIGG, EPHB1, TMPRSS11D, FAF1,
EGLN2, PUS3, MEGF11, TWNK, CLIC6, RPL36A, RHO, KCNE1, PCSK9, TINAGL1, IL4I1, UBL7, PANX1, PSPN, GNAO1, NOTO, NAALADL2, KRT38, TMEM204, RYK, MAPKAPK3, KRT23, OVOL2, PIGH, INSRR,
KRTAP11-1, SIX4, CRNKL1, STXBP3, CREBZF, EYA2, UBASH3A, FOXQ1, SLC15A4, PSMA2, UGT2A3, BPIFC, XPC, CA11, B3GALT1, GPR78, TACSTD2, ATP6V1B2, HNRNPF, ADAMTS2, LILRB2, ST6GALNAC2, EPC2, NDUFA12, SPINK5,
DRC4, ZNF195, TARS1, AMBN, CCL1, CLCN6, BIN3, COMMD10, SNAPC1, PABPN1, ARHGAP19, CREB3, SPTLC1, NSUN5, RBMS2, TGM4, SETD7, CAMTA1, B4GALNT3, NMI, TMEM69, IGSF9, AHRR, NAV2, ATP6V0A1,
IFT57, ULBP3, TGFBRAP1, SIX5, DYNLRB2, TET3, MYL9, NXPE4, MIER3, GPR32, GUCY1B1, SLC30A4, CITED2, TDRD5, SLC24A4, SMARCD3, CETN3, RPL36AL, DNAJC5, MAP3K7, PCDH12, AMOTL1, COPA, HINT2, CYP3A5,
RTN4RL1, GOPC, ALG9, NMS, SYT2, TRIM27, EDEM1, TMPRSS2, PBX1, AQP12A, PLAC8, NPAT, INHBB, LMBR1L, PCDH19, EPYC, NAP1L1, MTRR, RPL9, BEST4, PRR4, GCLC, KCNK15, MEX3D, EDARADD,
POU2AF3, MGST1, DBN1, RAP2B, KCNK5, RAB1B, OR1J2, CAB39, HECTD1, SAR1A, DTX3, GFI1, HDAC8, TBPL1, GADD45GIP1, POLR2G, CNTN2, SOSTDC1, CPE, SLCO4C1, MYO5C, GAS1, MIR100, KLHL17, LGTN,
P2RY13, SDAD1, ZNF141, SULT1C2, SLC7A3, CTNNAL1, OPN1LW, PANX2, PPIL1, UGT2B11, GUCA2A, RCVRN, UGT2B15, CPVL, RAPGEF3, SSUH2, HMCN1, SLC34A2, ZNF79, LY6G6C, ATP6V0A2, TMEM25, FBXW8, PRKG2, HTR3E,
ADAM8, ZNF23, MID1, EFEMP1, CD244, NUDC, IL27RA, PMP22, PLIN2, COLCA1, POU2AF2, MT1E, SCNN1G, GMNN, PAF1, MAGT1, PTPRB, SPTLC2, PLSCR2, SCGN, KRT77, NUPR1, HOXB8, RPS6KA5, MIR22,
ITGA10, ST6GALNAC1, SH2D2A, VSX1, SLC4A5, PUM1, EFNA5, TTYH2, ROR2, P2RY11, PPAN-P2RY11, SAC3D1, KCNK6, MTIF2, TRIM33, COLEC10, SIGLEC10, MARF1, MAB21L1, DMAP1, ZMPSTE24, CTAG1B, RAB3IP, SLC5A4, NANS,
DPYS, FILIP1, TCHHL1, NOP10, TAF1L, RXRA, LDHAL6B, SALL3, ACBD3, DDX19B, RBFOX3, ARHGEF18, CPN1, PI16, USH2A, CNTN5, ADGRE3, PDZK1IP1, KRT85, MFSD1, SLC25A30, RFC1, MT1M, HTN1, CD2,
SLC22A16, BRD8, TESC, RCC1, DISP2, PAM, GNE, NRIP1, IL31, HGD, SLC25A1, SRSF10, IL25, DACH2, F2RL3, SDR9C7, DUOXA1, BTG4, STX12, SYCP2, ZBTB18, PIN4, PRPS1, CANX, CHST14,
ROPN1, SLC26A8, RABAC1, TRIM25, FGL2, DPP7, RAD51AP1, HOXC6, ARL5B, GALK1, STEAP3, LIMD1, MIRLET7E, COL13A1, FAM53B, MT4, H2AC8, H2AC4, S100A3, HOMER3, MED30, ADCY4, DDIT4, RPP40, AQP12B,
DOK3, GPR148, CNTN1, LPCAT2, SPINT2, MTX1, ABCA12, TRAIP, HIF1AN, ZDHHC9, CCNA2, TUBE1, FYB1, CTNNBL1, BTG2, ENPP3, GLYCAM1, ADCY7, ODAM, SPART, PPIL6, AP3S1, SPAG11A, NUP50P1, HELLS,
PLXNB3, ACVR1B, ST3GAL3, MUC21, ST7L, MIR19A, AMTN, AQP6, KANK2, TCERG1L, RSRC2, CORIN, LECT2, NHP2, IGLV1-51, MACC1, H1-4, SNHG12, HIPK1, PSD2, FANCM, NUP50, RFX1, ADCY5, MRI1,
POLG, ERV3-1, KRT40, BSND, RGL1, NUP93, CTSF, ELK4, ESPN, MAST3, FGB, UNCX, CDKN3, FOLR3, USP26, USP30, ZNF675, FANCI, FLOT1, SPAG11B, DISP3, PDCD2, ORC5, ADCY1, ADM2,
CA8, ZBTB7B, ACP7, TAS1R2, ADCY9, IFNL3, KIFAP3, ARHGEF7, IL1RAPL1, PLXNB2, ESF1, NEU3, IL26, FOXI2, ACP6, SLC18A1, IL15RA, IL17D, CROCC, KCNIP4, OXR1, SOX4, BDKRB2, BACH1, HPN,
USP44, MAS1, SFXN3, SERPINB11, SLAMF1, PHKA2, CYP26B1, CELF4, ARSD, SGCZ, CNTN4, LLGL1, DSCC1, NEK7, PANX3, STARD3, RNF144B, WDR20, NADSYN1, GALR1, PARK7, PABPC1, FGFBP2, AQR, PGM2L1,
IGHA2, ACTL6A, TBATA, PHACTR3, PDE6C, SNORA25, KCMF1, KCNE5, SLC12A2, GPR19, HOXC4, NFYB, NAT1, MIR363, KDM7A, TWSG1, BTN3A3, TFDP1, CHST2, MTNR1A, ORMDL3, POGLUT1, TAF2, CAVIN3, PCSK7,
WASL, PDCL3, SNRPN, PYDC1, NEU4, PSENEN, SEMA4C, OLIG3, ZNF185, UROD, PRSS22, MOAP1, NME1, SULF2, NMBR, TUFT1, SRD5A1, WWC1, AP2B1, CYS1, IGKV1-17, HPS4, OFD1, DDB1, ARSL,
GPR18, SLC26A2, CHRNA3, PAK4, ATP5F1D, ATP1B4, MKS1, EGLN1, ITPR1, CPA6, SLC30A1, VGF, ACOX2, EPN1, KCNQ5, UGT2B10, UBE3C, ASTN2, OR6C2, RTP4, TIMD4, GPHRB, NOLC1, ECHS1, DMBX1,
DAB2IP, MKNK1, SH3GL1, NAGA, FUT7, PCBP1, IGHG1, TRAP1, FREM3, RNASET2, KCNN2, PYGO1, MMRN2, SLC51A, CELSR2, PZP, KCNH6, RNF25, RHBG, TOM1L1, NFAM1, PNN, DISP1, SYNPR, DDN,
DVL3, SCRN1, SMNDC1, MIR191, CCT8, SORBS1, TCAP, HNRNPK, GSDMB, PSD, BCAR3, PITPNM1, SPRR2G, CLCNKB, PDGFRL, GSTO1, COL26A1, CLTA, CD8B, GPHRA, TMSB4X, ATP8B1, SIN3A, IFT88, DLGAP2,
SYTL2, GRIA2, EHD2, LAMC1, ACVR2B, SULT1A3, PRKAR2B, KLF13, ZFHX3, TNFRSF13B, PCBP2, GJA8, CACNA1C, CDH22, MRPL13, SSR2, MIA3, PLOD1, STAB1, CIRBP, F11, PEX10, PMP2, SULF1, DPF2,
TNFRSF10B, CLNK, RPL23A, IGFBP4, ATP6AP2, NIPBL, CD200R1L, RNGTT, NLRC3, KLRA1P, SCN8A, TMPO, SAP30, VEZT, SSBP1, RPTN, MED10, KRT36, CD72, ADNP, DDR1, PLEC, RNF139, SCN3A, PITRM1,
LASP1, SPAST, CYP4F8, OLFML3, EMILIN1, SSX1, FGFR1OP2, DNAH9, KCNJ2, PASK, ARL3, MAPK9, PELO, CLIC4, ZNF346, AOAH, PKD1L3, SYNPO, TRAF4, GSTM3, ABCE1, HYAL1, TPM4, STX7, PRSS8,
PLB1, AMIGO2, PRKRA, GALNT2, NALF2, ABHD14A, GPM6B, TUSC3, INVS, CERS5, MIR1244-1, LMAN1, CTAG1A, FHL1, HRNR, SERINC5, ZNF516, BBX, SEMG2, ATP5MC1, SPA17, CYP2J2, DCBLD2, ABCA5, GJB4,
PGAP3, FMNL2, NOP53, TLE5, PPM1G, ZNF84, SLC7A11, DHH, OXT, PCNT, GLDN, CXXC5, NKX2-8, CNOT8, POU2F1, CDKN2D, AKT1S1, MT2A, MAN2A1, FABP5, MKRN1, CACYBP, FDCSP, LDB1, RCOR1,
HOPX, MYO10, PTPRA, GPR176, KIF14, PPP1R15A, MCM4, NUTM1, NEK6, CYP2W1, SLC39A1, HEBP2, ACO1, TDRD6, MID2, TGIF1, CLPP, TFAP2C, DDB2, HPX, DKKL1, ATP1B2, RASD1, PTPRN, TRIM29,
KPNA2, CPD, UBE4A, LRRC26, HSPB8, KCNQ3, CES2, EIF2AK2, EPB41L3, TWIST2, TFE3, MRPL1, LCTL, GREM1, GPHN, ENPP1, ECI2, THEMIS, DUSP10, NPY5R, LDHAL6A, SLC43A2, FSTL1, IFI35, TYK2,
CSF3R, CRYGD, ERAP2, EIF5A, FBL, ZNF699, KIR3DL1, KCNQ4, PROP1, SDHD, STC2, TNFRSF17, PDE3A, PCSK2, SNORA29, KAT2B, IGKV1D-42, GSDMA, NOL9, FBXL15, PIK3R5, MEOX2, C1orf167, TLE1, TP53INP1,
LIM2, NOX3, TRPV2, HSPA1B, ANXA13, RNF24, ARAP2, RBX1, RASSF2, RGS1, RRM2, PTPN6, MMEL1, LPAR6, ZNF184, SRF, DUSP29, ERP44, CRISP3, CAPN5, NAA30, OLFML1, GIT1, WNT8B, MS4A3,
ST6GAL2, PCYOX1L, ELN, HTR2C, SNX2, MUSTN1, EMP1, SPARCL1, COX17, TRPM2, MAP1LC3A, RPL6, HTR3D, ESYT1, DUSP16, NCR3, TRIM28, H1-10, RASSF5, TAF1, MSRA, DYNLT1, LPAR5, DPYSL4, IL5RA,
HLA-DQB2, KPNA3, CAPNS1, MMP24, MAP2K7, PDHX, OS9, GZMM, ERCC3, PCCA, SPAG5, S1PR3, LOXL4, SERPINB7, PARP15, ADCY10, LATS2, IL17RD, EIF5A2, IREB2, CAPG, LY6K, NME3, NME4, IFNE,
ZNF410, S100A13, NSL1, LZTFL1, UBE2D1, OAF, SMTNL1, TAB1, CRADD, GADD45G, GDF5, MSMP, MCL1, CALML3, MAVS, UCHL1, CDCA2, MTCP1, EDC3, CDK20, GMDS, CSE1L, CDX4, PLCE1, ZNF177,
PIGZ, FKBP10, ACSBG1, RPS9, GPR35, STMN3, ANGPTL7, SLC38A11, BLTP1, PLA2G5, EPSTI1, SEL1L, LDHC, ADCY6, LAPTM4B, ZSCAN9, CHTF18, PPIB, SCGB1D2, GALNT3, ELMO3, DHCR7, GABRA1, CRTAM, RBBP4,
KCP, MEPE, CAPN7, RYBP, TMPRSS3, IL1RAP, COMMD1, FUT8, NUDT2, PPP3R1, NKX3-2, CSF2RA, MRGPRX2, OR6B2, AMPD2, PIAS1, SAR1B, DHRS9, POLD1, GCOM1, SV2B, MIR185, FGF19, MIPEP, ADAMTS8,
LMX1B, ZBTB8A, KLRF1, ZNF217, MIR197, CHSY1, ODF1, SH3GLB2, SELENOI, RIPK4, SLC19A1, NPTX1, PRSS58, SSX4, SSX4B, PLEKHG5, MAOB, MAGED4B, MAGED4, SAP30L, SERPINB8, WFDC5, SAP30BP, NOVA1, ETS2,
GNG5, EMSY, ARHGEF9, SLC6A20, NUF2, NOX4, DNM3, RPS18P12, LAG3, CDNF, HTR7, BANF1, TXNL1, H2BC26, H2BC18, SLC12A4, H2BC9, MATN1, RPS18, MTUS1, ANP32CP, H2BC5, TCOF1, FZD4, EPHA8,
KRT24, CNRIP1, SAMD11, SRCIN1, GABRB3, H2BC1, GSPT2, CATSPER3, CARD6, OPHN1, MXRA7, BBC3, XYLT2, BFAR, NUDCD2, AIMP2, PLAAT1, SPC25, CHSY3, SYK, PADI2, ARHGAP5, KPNA1, STRADA, BCL2L12,
DPP6, SMC1A, H2BC7, H2BC4, EXO1, STAB2, TTK, PLD1, SRPRB, GRHL3, GOSR1, WASH7P, NSMF, B3GNT4, WASHC1, SH3GL2, ERC1, MPDZ, PSG8, NQO2, LAD1, FAF2, PNOC, WASH6P, RNF34,
WASF3, PRLH, FAM120B, CENPB, PLXNC1, EML2, APOBEC1, SNAI2, PTPRK, ERH, ADORA2B, CACTIN, MST1, KIF17, PSAP, PLOD2, SEPTIN3, MAP2K1, SYT6, FUCA1, SLC39A6, ZDHHC14, PRKAA1, YBX2, CCNH,
FRK, XCL1, GBP5, CDK2AP1, PIM3, KIF3B, OTUD7B, TAC4, CGRRF1, UCN3, SEMA6D, PLXNA3, PALD1, ZCCHC7, SLC9A9, CALCB, HOXB4, MARK2, UBP1, MN1, CIDEC, GPRC5A, RXRB, LAMA1, TPM3,
TOM1, SUMF1, PSMB1, PDCL2, B3GALT5, NDUFS2, SGSH, MAGEC1, TBL1X, HSD3B2, ACOT7, TUBB2A, STX8, KCNN3, MCM3, KCNG1, RPS6KB2, MOCS2, CD79B, NCR2, TEAD1, MIR133B, HACL2, IRX2-DT, CAMLG,
MAGEE1, SCD, RND3, HSPA14, NT5C, CELSR1, GLRA1, PPAT, SHOX2, GNPTG, RGS2, CENPW, BHMT2, S1PR5, ZC3H12D, APOC3, SCX, ZNF154, CEP85, SNX18, TSPAN8, ADAMDEC1, STEAP1, LAMB1, NTRK1,
INTS1, HACD1, TCEAL4, MMRN1, BRIP1, TPRG1L, EDIL3, MIR214, MAP6, TNNT1, RBMS1, SLC2A4, OPLAH, ELF5, PDE4C, ADRA2B, RASSF10, AMOT, CREG1, HTRA3, TNFAIP6, ISL1, PIM1, NUMBL, CNGB3,
KPNA4, RNF17, NRG3, PSIP1, NXPH3, CD300A, PARD3, BAK1, CTAG2, HERC6, KCNK12, HBG2, DTX1, DSTN, P2RX5, SLC39A10, ALOX5AP, GALNT1, ZFP64, MAP2K4, PAGE4, NARS1, ZNF146, TRIP12, HOMER2,
SLC36A1, SERPINB13, SLC9A6, NR0B1, CA13, MBD2, CNOT11, ASB1, AQP11, LY6D, NASP, ZNFX1, MIRLET7C, IL17RA, TBL1Y, CYBA, WASHC5, TMBIM6, SRPRA, BHLHE22, GPD1L, TUFM, CRAT, PTS, SLC2A3,
NBL1, E2F6, TUBB, GAN, BACE1, SAMD9, ACOX3, PLA2G4C, DARS1, HCN4, SLC7A4, PDE4D, CDH8, PRAMEF10, PLXNA4, MEF2C, CXXC4, HSD17B10, NRG2, NUTF2, LYNX1, HGS, ZNF148, EIF4B, DVL1,
CDC26, RHOD, CSNK2A2, EGR2, AGRN, NXPH4, PDXK, CABLES1, KATNA1, SEMA4A, CCAR1, CTNNA3, ADAMTSL3, SHROOM2, MXI1, TEK, SEMA6A, KLK13, ATOX1, HMGN2, VCP, RPL32, EFNB3, PIR, PERP,
RACGAP1, CYP3A7, GIPR, KCNJ3, ZFP36L1, GPR143, NDUFA8, PLAGL1, SPHKAP, ATP6V1C1, RFC5, RAET1E, PODXL, SLC1A1, GNPAT, SS18, OR5AC2, SPOCK2, KIF1A, TMPRSS4, MMP17, CFLAR, ITPR2, ELOVL6, YWHAH,
WNT5B, SAMSN1, USE1, FLNB, ALG11, VAMP1, HCN1, LRAT, FH, PARM1, BMAL2, HTT, LY86, FZD2, ACADM, RASA1, NPC1, SLC22A10, GJA5, UAP1, ZNF664, BAIAP2, MED1, SMARCA5, CDK5RAP3,
XPR1, SEPTIN7P2, ID3, LIMS1, ADGRE1, DUT, SLC17A6, HES2, ACP5, SLC38A7, JAML, KCNJ12, GALNT17, MYOT, ADRB3, MACF1, RAD17, ABCC5, RNF138, PLEK, PC, BCO1, BTNL9, TIAM2, AACS,
NAB2, RSU1, NFRKB, DEDD, ABI1, VANGL2, GCAT, BCL2L13, SOX21, SATB2, SRSF11, PLCH2, MAGEA4, ARX, ATAD5, HHAT, DCX, ARRB1, TYRP1, MICB, NOP2, NSUN2, PRKG1, GABARAPL1, SNX9,
SATB1, SLC38A1, PCBD1, MLF1, CMIP, LHX9, TAFAZZIN, NUDT16, PADI4, SNRPA1, GABBR1, LHX8, ECRG4, ASTE1, ALDH3B2, CHRM1, DGUOK, FRAT2, OSMR, MEGF6, SLC38A6, NPC1L1, PIM2, HAT1, CNOT7,
FUBP1, WNT7B, EVC2, CITED1, PGLS, WDR76, AASDHPPT, AIMP1, MAFB, TCIM, ANAPC1, CGA, CARD8, RBM3, DNMBP, PRKD1, SLC25A20, TRIP4, RXFP2, HNRNPD, JMJD6, HNRNPA3, PLPP3, TSGA10, CDH4,
CETN1, BTNL3, TCEA1, TMEM45A, EEF2K, PTPN1, TFEB, SRM, SNHG29, GRB7, SGCE, SLC67A1, SCARF1, IFNL2, IGBP1, GCH1, PTPN13, ADAM2, LMO1, RPS28, NAV3, ARL2, MPZ, UGT3A1, ABCG5,
ACOT13, RRAS2, DPEP1, NLRX1, PALS1, HOXB13, CAGE1, FSIP1, TXNDC5, STAU2, TMEM245, FFAR3, HDAC7, PPA2, GPLD1, DNAJC17, TM4SF4, XAB2, ATAD3A, CRIM1, QSOX2, CEP55, BARD1, PLCD1, BLOC1S6,
JAK3, GP1BA, OTX1, RTN4RL2, SLC2A11, TYROBP, PDCD1LG2, SLC8A1, SELENOW, PSPHP1, MIRLET7D, NDUFS8, CKS1B, DPYSL3, PPM1D, DTX3L, SLC30A6, CYTIP, DTL, RILP, FANCA, DGCR8, SCEL, RPRM, CCNE2,
FABP9, LIMA1, SEC62, ZNF197, RFX3, FBXL7, HPCA, NRXN1, FLI1, PYCR1, TOX4, API5, RBBP9, FMR1, HSPB1, GTF2IRD1, LYPD1, MYO1A, TAAR8, AKR1C4, HOXC8, CD28, COMP, HSD17B3, CASS4,
CIB1, CLEC6A, PTGR1, DYNC1I2, MAP3K11, ZFP36, TRERF1, SRSF2, MAP4, VNN1, EGLN3, PRDM8, NAT2, AMT, HRG, CRIP2, TRAF3, CNTN6, CAMK2B, SENP3, PPARGC1A, CDK7, USF1, GFRA1, HAL,
SEM1, MYO3A, SLC22A23, CPA5, LITAF, NEO1, SNRPD1, DSEL, RPA1, HCAR2, KCNA5, FCRL3, ROBO3, TRAPPC4, CARD14, IGLV2-8, CYP11A1, GREB1, HECW1, PTBP3, RNF11, BRMS1, TP53I3, DDX1, BMF,
SEPTIN2, CEBPE, BMP8B, ACER2, ARL2BP, TCF21, RPS6, MEFV, CCL23, TDRD1, WLS, OR10K1, PKP2, GPR55, MVP, ARF6, SLC16A7, IYD, CYP26C1, PDCD5, FLII, GMPS, PLAG1, BBS1, MAP2K3,
BRMS1L, SPAG17, GOLM1, PLEKHM3, DESI2, H1-5, NEK2, OR5K1, ZFX, RXFP4, NDRG4, NDN, GBP2, KRT37, CIC, SHF, PCDH17, CAPN15, SMARCA4, PTPN22, KCNC4, DCDC2, CBX7, SUMO1, SMARCA2,
KRTAP1-3, IL13RA2, FGF3, RHOQ, SLC7A5P2, YBX1, CTDSP2, OIT3, POFUT1, HLA-DPA1, SMURF2, PDGFD, STK39, PTOV1, POT1, MEA1, FCGR2C, CSGALNACT1, ADGRV1, OPRK1, SCP2, CNDP2, CHL1, ADGRB1, GNS,
CRB1, TNFRSF8, TBP, ADORA1, PROS2P, BST1, ACTG2, AGA, ARPC2, KRTAP1-1, AKAP12, PKN1, ETFA, VOPP1, PRDM1, CRB3, LY6E, RAD21, SOX15, SUMO2, ADGRE2, FBXO42, FXYD4, PHIP, IL17F,
WNK1, ARID5B, CRB2, TPI1, OMG, LGI3, ATE1, SLC15A3, CASP6, CELA3B, UNC5B, ADRA1D, ETHE1, RIPK3, EPHA4, NAGLU, PROM2, KLF17, SNRPA, UPP1, CDON, PARD6G, FREM2, CLDN12, DAB2,
RUNX2, SUMO3, AGPAT2, SOX18, FAH, CHMP2A, NLRP12, PRDX2, PDIA3, USP9X, NIT1, RNF7, RAB1A, CFD, PDCL, TBR1, MEF2A, LPIN3, COASY, CHID1, UBE2T, PSAT1, KDM3A, SULT4A1, NPTN,
GRB2, RGPD1, ARMC9, DUSP1, TIRAP, MERTK, GSTO2, NCF4, KCNK2
